# GO0005178 integrin binding

Organism: Mus musculus
Source: miEAA, miRWalk GO mature

microRNAs (27):
mmu-let-7b-5p mmu-miR-122-5p mmu-miR-124-3p mmu-miR-136-5p mmu-miR-149-5p mmu-miR-15a-5p mmu-miR-17-5p mmu-miR-181a-5p mmu-miR-190a-5p mmu-miR-19b-3p mmu-miR-1a-3p mmu-miR-223-3p mmu-miR-24-3p mmu-miR-26a-5p mmu-miR-297a-5p mmu-miR-29a-3p mmu-miR-29b-3p mmu-miR-301b-3p mmu-miR-30a-5p mmu-miR-30e-5p mmu-miR-324-3p mmu-miR-340-5p mmu-miR-34b-5p mmu-miR-362-5p mmu-miR-425-5p
mmu-miR-758-3p mmu-miR-9-5p
